# hsa-miR-4539

Organism: Homo sapiens
Source: Harmonizome dataset TargetScan Predicted Nonconserved microRNA Targets
Set type: microRNA
Association: target gene-microRNA associations predicted using nonconserved miRNA seed sequences
Measurement: association by computational motif search

Genes (347):
TFG, THAP1, CENPA, ANO2, ABCB1, CIMAP2, EMC8, DACH1, ZNF98, ZC2HC1A, ERCC6L, CLXN, MRPL47, SMYD2, SHLD2, PIWIL4, CTCFL, ZNF251, ARL6IP6, ENPP4, CORT, CENPS-CORT, KRT18, COBLL1, MYOZ2,
PUS7, ORMDL1, C2CD4A, PPIL4, ABCB5, NRG1, GALNT4, ETNPPL, CNOT7, MAGT1, TDP2, SLC5A1, ZNF195, EDN3, IDI1, EIF2A, SAPCD1, KTI12, COL20A1, BLOC1S2, USP14, ARHGAP29, POC1B-GALNT4, TWIST2, HMGCS2,
CCR2, SUPT7L, PABPC5, CLSTN2, PSMB1, CALD1, NLRC3, SEM1, NCKAP5, MYO10, TSPYL2, DDAH1, LRP2BP, NR3C2, AKAP19, CD300E, NHLRC3, HOMEZ, INVS, LRAT, KBTBD3, RAC1, TRAF5, HMX2, ZC2HC1C,
COL6A3, AOX1, ZNF749, ATOSA, B3GALT2, THAP10, TGFB2, PEX13, C6orf89, GDAP2, MYO5B, LETM2, APBB1IP, LY9, S1PR3, SHPRH, AP5M1, PLEKHA2, REG1B, UBA6, HNRNPD, CTSZ, ORAI3, XPNPEP3, SYT16,
CTSE, SYCP2L, DDX3Y, ZCCHC8, B3GALNT2, NHLRC2, ZNF236, AP4E1, RPP14, SLC37A1, INTS2, TMEM245, ISM1, USF1, RIC1, ARL4A, ZNF367, IKZF2, ACBD3, DYTN, ZNHIT6, RETREG3, SNCA, ITGA10, PRDM13,
FAM199X, FEZ1, SERPINB6, ZNF280D, HEPACAM, CLDN7, DCC, PEX11B, ADRA1A, SMAD5, LRRC59, PLA2G4C, SEC22A, GFAP, NKAIN2, INSR, CAB39, TENT5A, PSMD7, PHF8, CEP57L1, DMC1, OIT3, DNAJC3, ZBTB33,
TRAK1, TSR1, CPE, FATE1, BRK1, DMTF1, ORC4, NHLH2, PROSER2, VN1R1, GCM2, RPRD1B, ZSCAN31, SERPINB5, ZBTB6, ITGA6, TSC1, RPRD2, LANCL3, FUT3, DCLK1, TIPE1, ITGB1BP1, HIPK1, GPR155,
EIF4E, DUSP11, AP5S1, VANGL1, PKD1L1, FOXD4L4, FOXD4L5, TFAP2A, FBXO33, IL16, HNRNPDL, PWWP2A, SNX10, NEIL2, PARP15, PLD1, CCNG1, STX18, MED26, ANO3, FRMD6, CCDC68, G3BP1, EYS, MARCKS,
ZFPM1, ACAD11, ITPRID2, SACM1L, CRISP1, GSKIP, PPM1E, ZC3H14, TRPC1, TMCO1, SLK, BTAF1, ZNF17, LPP, ZBTB34, SIPA1L2, VMA12, RAB28, SATB2, CCR8, ADPRM, ZNF606, TOX4, ODAD2, GDF10,
GLYCTK, SLAMF1, FCMR, COBL, ATG7, TCF20, PDE12, ADRB1, FAU, AZIN1, GCFC2, SPIN1, CLEC2D, IPMK, IL33, SAE1, NIPSNAP1, XKR9, ABCA13, P4HA3, ANKRD44, MTMR2, ATP5F1A, PRG2, VDAC2,
SRPRB, PDE7A, SLC13A1, CEP85, RFLNB, GEMIN7, TBC1D14, POTEA, STX17, HNRNPC, SPRTN, BOD1, ZNF607, XRRA1, APRG1, LCE1B, INTS6, EPPIN, DUXA, IKBKB, WWC3, AGFG1, CSNK2A1, PAN3, SPATA6L,
CELF4, BEND6, ANKRD28, LOC100132146, JAKMIP2, MCL1, DTYMK, HDAC9, TTBK2, SPIRE1, ATP13A3, TMEM38B, GOLGB1, PTPRU, GOPC, MSR1, RPAP2, RNASE9, ACTN2, KRABD2, PABIR3, COX11, FSD1L, TMSB4Y, ADD2,
ESYT2, RMP64, PPT1, SERPINB9, VCPKMT, TRDN, TTC31, VPS26A, COA5, MGRN1, TSEN34, ATP2B3, SLC10A7, RPL36A-HNRNPH2, DCUN1D3, APTX, GOLPH3, CD55, C8orf44-SGK3, HLCS, TSPYL6, MEGF10, TTC5, ARHGEF7, ACTC1,
CDADC1, ANKS1B, ZNF45, FAM110C, TPP1, SGK3, FOXP2, PSMD5, MKLN1, IRF2BP2, KCND2, ATAD1, SLC71A2, SMG8, NUS1, DCAF11, IL17A, NRG3, EEF1AKMT2, NR4A2, RAB5A, DPP10

Link: http://www.targetscan.org/cgi-bin/targetscan/vert_70/targetscan.cgi?mirg=hsa-miR-4539
